Phenotype: rhabdomere R3
Species: Drosophila melanogaster
Database: FlyBase phenotype annotations (phenotypic class, or the anatomical structure affected)
Description: Any rhabdomere (FBbt:00004212) that is part of some photoreceptor cell R3 (FBbt:00004217).
Identifier: FBbt:00004218
Parent terms: is a rhabdomere of eye photoreceptor cell; part of photoreceptor cell R3

Genes whose perturbation gives this phenotype (19):
- Rab6 (Rab6): Rab6<Q71L.ninaE> PMID:9685396
- ninaE (neither inactivation nor afterpotential E): ninaE<1> PMID:7751943; ninaE<N86I> PMID:9130705; ninaE<ΔAsn196> PMID:10811808; 14 more
- ktub (king tubby): ktub<115-4> (conditional) PMID:23228091
- oc (ocelliless): oc<uvi> PMID:12967559
- mbl (muscleblind): mbl<E127> PMID:9334280; mbl<E2> PMID:9334280; mbl<k05507b> PMID:9334280; 2 more
- ben (bendless): ben<1> PMID:8182464; ben<1> PMID:8394720
- cno (canoe): cno<mis1> PMID:10639730
- rdgC (retinal degeneration C): rdgC<306> PMID:11086990
- Cnx99A (Calnexin 99A): Cnx99A<1> PMID:16423697
- rdgB::Rnor\Pitpna: rdgB::Rnor\Pitpna<ninaE.PM> PMID:9334340
- rdgB (retinal degeneration B): rdgB<9> PMID:2296574; rdgB<su100> PMID:9927463; rdgB<T59E.ninaE> PMID:9334340; 1 more
- ari-1 (ariadne 1): ari-1<3747> (somatic clone) PMID:10880484
- ttk (tramtrack): ttk<1> PMID:8504931
- Su(rdgB)116 (Su(rdgB)116): Su(rdgB)116<116> PMID:9927463
- Lrpprc2 (Leucine-rich pentatricopeptide repeat containing 2): Lrpprc2<A> (adult stage, progressive, somatic clone, conditional) PMID:26176594; Lrpprc2<E> (adult stage, progressive, somatic clone, conditional) PMID:26176594
- ninaG (ninaG): ninaG<P330> PMID:15640158
- ort (ora transientless): ort<unspecified> PMID:1569127; ort<1> PMID:8885197; ort<1> PMID:2004416
- norpA (no receptor potential A): norpA<EE5> PMID:11086989
- rdgA (retinal degeneration A): rdgA<unspecified> PMID:1569127
